# S100A9 complex

Organism: Mus musculus
Source: Gene Ontology annotations
Aspect: cellular component
Evidence codes: IPI physical interaction; ISO sequence orthology

A protein complex composed of a S100A9 dimer and capable of binding to toll-like receptor 4 (TLR4) and the receptor for advanced glycation end products (RAGE) initiating signal transduction through NF-kappa-B pathways. Transports arachidonic acid between the cytosol and the NADPH oxidase complex at the plasma membrane in neutrophils as part of an inflammatory signal cascade leading to an oxidative burst. Complexes with microtubules to increase cell motility.

Genes annotated directly (2):
- S100a9 (S100 calcium binding protein A9 (calgranulin B)): part of, IPI PMID:33359632; ISO
- Gm5849 (predicted gene 5849): part of, ISO

Identifier: GO:1990662
Synonyms: S100A9 homodimer
Parent terms: is a transmembrane transporter complex
